Organism: Candida parapsilosis CDC317
Source: Gene Ontology annotations
Aspect: biological process
Evidence codes: IEA electronic annotation

Genes annotated directly: acts upstream of or within, IEA (4):
BEM1, CDC24, CDC42, RAS1

GO term: positive regulation of mating projection assembly
Any process that activates or increases the frequency, rate or extent of mating projection assembly.
Identifier: GO:1902917
Synonyms: up regulation of mating projection assembly; up-regulation of mating projection assembly; upregulation of mating projection assembly
Parent terms: is a regulation of mating projection assembly; is a positive regulation of developmental process; is a positive regulation of plasma membrane bounded cell projection assembly; part of positive regulation of conjugation with cellular fusion
Regulates: positively regulates mating projection formation
